Organism: Homo sapiens
Source: Harmonizome dataset TargetScan Predicted Nonconserved microRNA Targets
Set type: microRNA
Association: target gene-microRNA associations predicted using nonconserved miRNA seed sequences
Measurement: association by computational motif search

Genes (279):
ZNF561, ST18, UGT2B10, MACIR, UGT2B28, UGT2B7, GOSR2, LINC02872, RGN, CLEC6A, MRPS35, ZMYM5, APOL5, LDHA, HINT1, RTP2, SPANXB1, IFNA17, TGS1, ADAM12, CACYBP, IFNA10, SPANXC, SULF2, ZNF230,
CORO1C, KCNH8, LILRB5, LYRM9, ECSCR, DNAJC12, BEAN1, CRISP2, GCNA, RAB3B, RASL11B, GPX8, TCEAL7, DGKB, GCM2, SYCE1, SPANXA1, SPANXA2, ARL14, RPL37, MLKL, CPNE8, HERPUD1, KCNC2, GNG2,
SLC26A7, GDPD1, MOAP1, FNDC7, PDLIM5, SPANXD, GABRR1, SAA2, LGSN, CYB5D1, SLC60A1, IDI2, TMEM231, TMEM196, HDGFL3, ZNF490, HPS3, BZW1, HPS1, CBS, SOFU1, ABRACL, ESR2, NEK2, MARCHF1,
PGM1, TAC1, TMT1A, WDR44, HTR5A, CASP3, C17orf107, RSKR, WNT8B, BRF2, MMP13, ZNF529, GALNT7, PPP3R2, LOC100506422, MAP4K3, ZNF492, TAF5L, SLC17A5, PRSS23, ANKRD65, CLEC5A, FLCN, USHBP1, ADTRP,
MTPAP, SRRM1, SELE, MAPK1IP1L, TEX15, GCM1, TMEM17, IPMK, TRPM6, NUP85, GDA, TSGA10, STAU2, PLCB3, SIMC1, PDS5B, ARHGAP11A, INSIG1, ATP11C, PCDH15, CD55, RAB22A, CCNF, RGS6, ZFP36,
PLA2G12B, PCNX1, ATE1, THBD, WIPI1, PIF1, C9orf50, USO1, PNPT1, CLIC2, P4HA3, ALCAM, TRHDE, PAX3, SUPT3H, KCTD2, FXYD7, LOC389831, MOSPD2, ADORA2B, LOC728392, A2ML1, CEMIP2, KANSL1L, CHML,
CNPY1, DISC1, DDI1, RNF169, MOBP, UBQLN4, C3orf52, MTERF4, EDARADD, WFDC8, SP100, TMEM82, DTNA, GEMIN2, TMEM218, MTCL1, UPF1, HTN3, NDRG1, ENDOU, ENPP3, IFT38, MON2, C18orf63, LILRA6,
DGAT2L6, NCS1, DDX51, HTN1, PGRMC2, SYTL2, USP22, LAMC2, GANAB, TRPS1, AASS, ARIH2, OXR1, MARS2, LOX, FARP1, CPOX, CDK13, PABIR1, QSOX2, DHFR2, RETREG2, TMPRSS11A, LRTOMT, DEPDC4,
TMTC3, CDC42BPG, SIGLEC5, FBXL5, ANKFY1, F5, GIMAP1, CRBN, AKR1E2, CNP, ZNF577, PCDH11Y, PCDH11X, CNTN4, ZNF705D, RNF182, FBXO25, RRN3, ZNF705A, GM2A, EMCN, RIN2, LACC1, SH3GL2, ZNF559,
ZNF208, SRGN, SMPX, HNF4A, AZI2, NMUR2, SRSF10, GIMAP6, UTP25, NKAIN2, PANK3, SLC41A1, NWD1, LRAT, ITGB3, MSRA, CREBRF, ARHGAP6, BRINP3, RAB11A, TBC1D16, IHO1, ETHE1, ATF3, CNPY2,
PDIA4, RAB8B, TAS2R13, FAM53B, LHCGR, LGALSL, CCDC185, FGF7, CEP55, MYH14, TRNP1, SLC16A9, PPEF2, CCER1, STYXL2, C5orf63, VMAC, KIAA0753, KDR, FOXM1, SP3, SELENBP1, OR4N4, ADCY7, MAN1A2,
PIK3IP1, TBC1D30, PLS1, ANTXR1

Gene set: hsa-miR-4317
Link: http://www.targetscan.org/cgi-bin/targetscan/vert_70/targetscan.cgi?mirg=hsa-miR-4317
